Organism: Homo sapiens
Source: Enrichr library ARCHS4 TFs Coexp
Set type: genes whose expression correlates most with the named gene across public RNA-seq samples
Resource: http://amp.pharm.mssm.edu/archs4

Genes (299):
ABCA1, ABHD10, AC000081.2, AC006445.7, AC007238.1, AC009414.1, AC009977.1, AC011043.2, AC011841.1, AC016700.6, AC078899.3, AC084219.2, AC104297.1, AC104978.1, AC105402.2, AC144568.4, ACTG1P10, ADH5P4, AKIRIN1, AL132640.1, AMY1B, AMZ2P1, APC, ATP5F1CP1, ATPAF2,
BDH2P1, BLCAP, BMP8A, BRD3, BTN2A1, C1orf105, C1orf159, C2orf42, CALHM1, CCDC51, CCDC83, CCNG2, CCNJ, CCT7P1, CDK20, CFAP263, CH17-39B16.5, CHD7, CHODL, CHST7, CKB, COG1, COIL, COX6CP16, CSTF2T,
CTB-50E14.5, CTD-2349B8.1, CTD-2501B8.5, CTD-2560C21.1, CYP51A1P1, DCAKD, DDX24, DGKB, DHRS4L1, DIABLO, DLL1, DLL3, DLX2, DPY19L2P3, DUSP6, DYNC1I2P1, DYRK3, DZANK1, EIF4A1P11, EIF4A1P9, FAM156B, FAM162A, FAM197Y3, FAM197Y7, FAUP2,
FBXL20, FBXO10, FBXO38, FBXW7, FGD3, FLRT1, FTH1P21, GCAT, GDAP1, GFM2, GPR19, GPR26, GPR75-ASB3, GS1-124K5.10, GTF2H3, GTF2I, H2AZP1, HMGN1P8, HMGN2P11, HNRNPA1, HNRNPA1P11, HNRNPA1P14, HNRNPA1P22, HNRNPA1P26, HNRNPA1P41,
HNRNPA1P43, HNRNPA1P60, HNRNPA1P61, HNRNPA1P63, HNRNPA1P65, HNRNPA1P66, HSPA8P14, HSPA8P18, HSPA8P7, IGSF5, INTS14, INTS5, IP6K1, IVNS1ABP, JAM3, KATNBL1P6, KDM5B, KLHL11, KLHL32, LDHBP2, LDLRAD3, LLFOS-48D6.2, LMF1, LMLN, MAGED1,
MAGED4B, MAGEL2, MCHR2, MCTS2, MESP1, MFNG, MRPS10P1, MRPS31P4, MS4A5, MTCYBP32, MYCL, MYT1, NDN, NDUFB5P1, NIPSNAP2, NKIRAS2, NPHP4, NPM1P24, NPM1P48, NSUN3, NUTM2B, NUTM2E, ODR4, OFCC1, PAIP2,
PARP6, PDE6D, PDK1, PEX13, PIGO, PMS2P10, PNMA1, POLR2D, POMT1, PPA1, PPIAL4A, PPT2-EGFL8, PRH1-PRR4, PRR3, PWWP3B, RAP1BP1, RBM12, RBM28, RBM7, RBPJP6, RBSN, REC8, RECQL5, REEP5, RGS16,
RGS8, RP1-199J3.5, RP1-290F12.3, RP11-1074O12.1, RP11-110J1.2, RP11-115A15.2, RP11-1259L22.2, RP11-1267H10.2, RP11-1281K21.1, RP11-1319K7.1, RP11-145E5.5, RP11-155G14.5, RP11-160C18.2, RP11-163E9.2, RP11-17M15.2, RP11-195E2.2, RP11-204C16.4, RP11-241F15.1, RP11-259P15.1, RP11-288G3.3, RP11-299L17.1, RP11-329A14.1, RP11-386G11.11, RP11-401E5.2, RP11-40C6.2,
RP11-447H19.3, RP11-458D21.5, RP11-458F8.1, RP11-466F5.9, RP11-467L13.4, RP11-536C10.12, RP11-544M22.13, RP11-561C5.4, RP11-56H16.1, RP11-58A11.2, RP11-598P20.5, RP11-613M10.8, RP11-62J1.3, RP11-654E17.2, RP11-718B12.1, RP11-72H11.1, RP11-73M18.2, RP11-781E19.1, RP11-810O3.2, RP11-98J23.2, RPL18P10, RPL21P106, RPL21P43, RPL21P65, RPL29P3,
RPL36AP40, RPL37P25, RPL3P5, RPS15AP6, RPS20P2, RPS26P13, RPUSD4, RRP1, RTL6, SERAC1, SLC26A11, SLC35B3, SMS, SMURF2P1, SMYD2, SNRPEP4, SNX18P12, SNX18P26, SNX18P7, SOX1, SOX4, SOX6, SPDYE17, SRI, SRSF10,
ST13P11, ST13P3, STIMATE, STK26, SULT4A1, SYCE1L, TAF7, TCAIM, THAP9, THBS4, TLL2, TMEM222, TMEM237, TRAM1L1, TSG101, TTC14, TTC33, TTLL2, TXNDC16, UBXN1, USP49, VAX1, VPS26BP1, VPS4B, WSB1,
XKRX, ZC3H13, ZIC3, ZKSCAN5, ZNF112, ZNF160, ZNF223, ZNF229, ZNF274, ZNF287, ZNF334, ZNF345, ZNF354C, ZNF391, ZNF420, ZNF441, ZNF548, ZNF550, ZNF559-ZNF177, ZNF582, ZNF764, ZSCAN12P1, ZSCAN2, ZSWIM6

Gene list: GSX1 human tf ARCHS4 coexpression
